Organism: Homo sapiens
Source: Harmonizome dataset DISEASES Text-mining Gene-Disease Association Evidence Scores
Set type: disease
Association: gene-disease associations from automated text-mining of biomedical literature
Measurement: association by text-mining

Genes (28):
- SERPINA7 (serpin family A member 7)
- TTR (transthyretin)
- ALB (albumin)
- TRH (thyrotropin releasing hormone)
- THRB (thyroid hormone receptor beta)
- TG (thyroglobulin)
- PDE8B (phosphodiesterase 8B)
- MGP (matrix Gla protein)
- THRSP (thyroid hormone responsive)
- SLCO1C1 (solute carrier organic anion transporter family member 1C1)
- AFM (afamin)
- NGDN (neuroguidin)
- TSHR (thyroid stimulating hormone receptor)
- SHBG (sex hormone binding globulin)
- ADH5 (alcohol dehydrogenase 5 (class III), chi polypeptide)
- CTSH (cathepsin H)
- SLC16A2 (solute carrier family 16 member 2)
- TXNRD2 (thioredoxin reductase 2)
- THRA (thyroid hormone receptor alpha)
- CDIPT (CDP-diacylglycerol--inositol 3-phosphatidyltransferase)
- TPO (thyroid peroxidase)
- GHRH (growth hormone releasing hormone)
- CPB2 (carboxypeptidase B2)
- SERPINA6 (serpin family A member 6)
- RBP4 (retinol binding protein 4)
- L1CAM (L1 cell adhesion molecule)
- GC (GC vitamin D binding protein)
- GAL (galanin and GMAP prepropeptide)

Gene list: hyperthyroxinemia
